# branched-chain amino acid catabolic process (GO:0009083)

Organism: Caenorhabditis elegans
Source: WormEnrichr library GO Biological Process AutoRIF
Set type: genes linked to the term through PubMed papers that mention both

Genes (24):
alx-1 bcat-1 cpi-1 cpi-2 daf-1 daf-16 daf-2 daf-4 daf-7 hlh-15 hsf-1 isp-1 let-363 let-413 lig-4 lin-12 mce-1 mev-1 pept-1 prdx-2 rde-4 sir-2.1 tat-2 wwp-1
